guanylate cyclase complex, soluble
Macaca mulatta, Gene Ontology annotations

Complex that possesses guanylate cyclase activity and is not bound to a membrane.

Identifier: GO:0008074
Parent terms: is a catalytic complex; part of cytosol
Aspect: cellular component
Evidence codes: IBA biological aspect of ancestor; IEA electronic annotation

Genes annotated directly (3):
- GUCY1A2 (guanylate cyclase 1 soluble subunit alpha 2): part of, IBA; IEA
- GUCY1B1 (guanylate cyclase 1 soluble subunit beta 1): part of, IBA; IEA
- GUCY1A1 (guanylate cyclase 1 soluble subunit alpha 1): part of, IBA; IEA
